HOXA9 (homeobox A9)
Homo sapiens, DoRothEA

Confidence scale: A (highest, curated) to E (lowest, predicted from motifs or co-expression)

Confidence C, positive mode of regulation (22):
- AGTPBP1 (ATP/GTP binding carboxypeptidase 1)
- ARHGAP15 (Rho GTPase activating protein 15)
- CRYZL1 (crystallin zeta like 1)
- DYRK1A (dual specificity tyrosine phosphorylation regulated kinase 1A)
- GHR (growth hormone receptor)
- GSAP (gamma-secretase activating protein)
- HECW2 (HECT, C2 and WW domain containing E3 ubiquitin protein ligase 2)
- IPCEF1 (interaction protein for cytohesin exchange factors 1)
- MAST2 (microtubule associated serine/threonine kinase 2)
- NAV2 (neuron navigator 2)
- NEMP1 (nuclear envelope integral membrane protein 1)
- NF1 (neurofibromin 1)
- PPARG (peroxisome proliferator activated receptor gamma)
- RALGAPA2 (Ral GTPase activating protein catalytic subunit alpha 2)
- RERE (arginine-glutamic acid dipeptide repeats)
- RGS13 (regulator of G protein signaling 13)
- RNF111 (ring finger protein 111)
- SPAG17 (sperm associated antigen 17)
- SPOCK1 (SPARC (osteonectin), cwcv and kazal like domains proteoglycan 1)
- TLE4 (TLE family member 4, transcriptional corepressor)
- VIM (vimentin)
- ZNF503 (zinc finger protein 503)
